Relations of Homo sapiens HNRNPH1 in curated interaction databases, through Pathway Commons (part 1 of 2)

HNRNPH1 interacts with AAGAB (BioGRID) [PMID 26760575]; AAMP (BioGRID) [PMID 26760575]; AAR2 (BioGRID) [PMID 28515276]; AARSD1 (BioGRID) [PMID 26760575]; AASDHPPT (BioGRID) [PMID 22863883]; AATF (BioGRID) [PMID 31363146]; ABCA10 (HPRD) [PMID 11003644]; ABCA9 (HPRD) [PMID 9858532, 11003644]; ABCC3 (BioGRID) [PMID 26760575]; ABTB2 (BioGRID) [PMID 26760575]; ACAD11 (BioGRID) [PMID 35271311]; ACE (IntAct) [PMID 24502978]; ACE2 (BioGRID) [PMID 36057605]; ACIN1 (BioGRID) [PMID 26760575]; ACLY (BioGRID) [PMID 27664236]; ACO2 (BioGRID) [PMID 27684187]; ACOT7 (IntAct) [PMID 24502978]; ACSBG1 (IntAct) [PMID 24502978]; ACSL3 (BioGRID) [PMID 26760575]; ACTA1 (IntAct/BioGRID) [PMID 26184334, 35831314]; ACTB (IntAct) [PMID 15047060]; ACTN4 (BioGRID) [PMID 26760575]; ACTR2 (BioGRID) [PMID 26760575]; ACTR3 (BioGRID) [PMID 26760575]; ACYP1 (BioGRID) [PMID 26760575].
HNRNPH1 interacts with ADAM10 (BioGRID) [PMID 26760575]; ADAM15 (BioGRID) [PMID 26760575]; ADAM17 (BioGRID) [PMID 26760575]; ADAMTS10 (BioGRID) [PMID 26760575]; ADAMTS15 (BioGRID) [PMID 26760575]; ADARB1 (BioGRID) [PMID 26760575, 32433965]; ADARB2-AS1 (BioGRID) [PMID 26760575]; ADCY6 (BioGRID) [PMID 26760575]; ADIPOR2 (BioGRID) [PMID 26760575]; ADORA1 (BioGRID) [PMID 26760575]; ADRB2 (BioGRID) [PMID 23798571]; AFG3L1P (BioGRID) [PMID 26760575]; AFMID (BioGRID) [PMID 26760575]; AGFG2 (BioGRID) [PMID 26760575]; AGR2 (BioGRID) [PMID 30575818]; AHCY (BioGRID) [PMID 35831314]; AHCYL1 (BioGRID) [PMID 26760575]; AHDC1 (BioGRID) [PMID 26760575]; AHNAK (BioGRID) [PMID 26344197, 35831314]; AHSA1 (IntAct/BioGRID) [PMID 24502978, 26693507]; AHSA2P (BioGRID) [PMID 26760575]; AIFM2 (BioGRID) [PMID 26760575]; AIMP2 (BioGRID) [PMID 35546148]; AIRE (BioGRID) [PMID 27365398]; AK2 (BioGRID) [PMID 26760575].
HNRNPH1 interacts with AKAP1 (BioGRID) [PMID 26760575]; AKAP8 (BioGRID) [PMID 26760575, 35271311]; AKT1 (BioGRID) [PMID 26760575]; AKT2 (BioGRID) [PMID 26760575]; ALDH1B1 (BioGRID) [PMID 35831314]; ALDH3B1 (BioGRID) [PMID 26760575]; ALDH7A1 (BioGRID) [PMID 26760575]; ALKBH3 (BioGRID) [PMID 25944111]; ALKBH5 (BioGRID) [PMID 26760575]; ALOX12 (BioGRID) [PMID 26760575]; ALOX12P2 (BioGRID) [PMID 26760575]; ANAPC10 (HPRD) [PMID 15456888]; ANAPC7 (BioGRID) [PMID 26760575]; ANG (IntAct) [PMID 28777577]; ANKRD18B (BioGRID) [PMID 26760575]; ANO7 (BioGRID) [PMID 26760575]; ANO8 (BioGRID) [PMID 26760575]; ANP32A (BioGRID) [PMID 26760575]; ANP32A-IT1 (BioGRID) [PMID 26760575]; ANXA1 (IntAct) [PMID 15047060]; ANXA2 (IntAct) [PMID 15047060]; ANXA6 (IntAct/BioGRID) [PMID 15047060, 26760575]; AOC2 (BioGRID) [PMID 26760575]; APBB1 (BioGRID) [PMID 16055720]; APEX1 (BioGRID) [PMID 28986522].
HNRNPH1 interacts with APH1A (BioGRID) [PMID 26760575]; API5 (BioGRID) [PMID 26760575]; APOL2 (BioGRID) [PMID 26760575]; APP (BioGRID) [PMID 26760575]; APPBP2 (BioGRID) [PMID 26760575]; AQP3 (BioGRID) [PMID 26760575]; AR (BioGRID) [PMID 32814769]; ARF3 (BioGRID) [PMID 26760575]; ARF5 (BioGRID) [PMID 26760575]; ARF6 (BioGRID) [PMID 26760575]; ARFGAP2 (BioGRID) [PMID 26760575]; ARFRP1 (BioGRID) [PMID 26760575]; ARG2 (BioGRID) [PMID 26760575]; ARHGAP10 (BioGRID) [PMID 26760575]; ARHGAP44 (BioGRID) [PMID 26760575]; ARHGAP45 (BioGRID) [PMID 26760575]; ARHGEF10 (BioGRID) [PMID 26760575]; ARHGEF10L (BioGRID) [PMID 26760575]; ARHGEF12 (BioGRID) [PMID 26760575]; ARHGEF16 (IntAct/BioGRID) [PMID 32296183]; ARHGEF19 (BioGRID) [PMID 26760575]; ARHGEF39 (BioGRID) [PMID 33961781]; ARIH1 (BioGRID) [PMID 26760575]; ARIH2 (BioGRID) [PMID 31253590]; ARK2C (BioGRID) [PMID 26760575].
HNRNPH1 interacts with ARMC8 (BioGRID) [PMID 35271311]; ARMCX6 (BioGRID) [PMID 26760575]; ARMH3 (BioGRID) [PMID 26760575]; ARPC1B (BioGRID) [PMID 26760575]; ARPC5L (BioGRID) [PMID 26760575]; ARRB1 (IntAct/BioGRID) [PMID 17620599]; ARRB2 (IntAct/BioGRID) [PMID 17620599]; ARVCF (BioGRID) [PMID 26760575]; ASB16-AS1 (BioGRID) [PMID 26760575]; ASB18 (BioGRID) [PMID 26760575]; ASB2 (BioGRID) [PMID 24337577]; ASGR1 (BioGRID) [PMID 26760575]; ASPHD1 (BioGRID) [PMID 26760575]; ASXL1 (BioGRID) [PMID 36180891]; ASXL2 (BioGRID) [PMID 36180891]; ASZ1 (BioGRID) [PMID 26760575]; ATAD2 (IntAct) [PMID 24502978]; ATAD3A (BioGRID) [PMID 26760575]; ATF1 (BioGRID) [PMID 25192599, 26760575, 29884807, 35831314]; ATF2 (IntAct/BioGRID) [PMID 22304920]; ATF6B (BioGRID) [PMID 26760575]; ATN1 (BioGRID) [PMID 26760575]; ATOSA (BioGRID) [PMID 26760575]; ATP1B1 (BioGRID) [PMID 26760575]; ATP2B1 (BioGRID) [PMID 26760575].
HNRNPH1 interacts with ATP5F1A (IntAct) [PMID 15047060]; ATPSCKMT (BioGRID) [PMID 26760575]; ATXN1 (BioGRID) [PMID 26760575]; ATXN2 (IntAct) [PMID 26184334]; ATXN2L (IntAct) [PMID 26184334]; AZIN1 (BioGRID) [PMID 26760575]; B4GALNT2 (BioGRID) [PMID 26760575]; B4GALT5 (BioGRID) [PMID 26760575]; BAG1 (BioGRID) [PMID 34428256]; BAG5 (BioGRID) [PMID 32850835]; BAHD1 (BioGRID) [PMID 26760575]; BAP1 (BioGRID) [PMID 35446349]; BASP1 (BioGRID) [PMID 26344197, 26760575]; BCAP31 (BioGRID) [PMID 26760575]; BCAT2 (BioGRID) [PMID 26760575]; BCKDK (BioGRID) [PMID 35271311]; BCL2L12 (BioGRID) [PMID 26760575]; BCL2L2 (BioGRID) [PMID 26760575]; BCL2L2-PABPN1 (BioGRID) [PMID 26760575]; BDH1 (BioGRID) [PMID 26760575]; BDNF (BioGRID) [PMID 26760575]; BDNF-AS (BioGRID) [PMID 26760575]; BEGAIN (BioGRID) [PMID 26760575]; BEX3 (BioGRID) [PMID 26760575]; BGLT3 (BioGRID) [PMID 32347575].
HNRNPH1 interacts with BICD2 (BioGRID) [PMID 26760575]; BIRC2 (BioGRID) [PMID 35271311]; BIRC3 (BioGRID) [PMID 30948266]; BLCAP (BioGRID) [PMID 26760575]; BMI1 (IntAct) [PMID 34316702]; BMP1 (BioGRID) [PMID 26760575]; BRCA1 (BioGRID) [PMID 26831064]; BRCC3 (BioGRID) [PMID 26760575]; BRD4 (BioGRID) [PMID 31239290, 35987950]; BRD7 (BioGRID) [PMID 30940648]; BRWD3 (BioGRID) [PMID 26760575]; BSDC1 (BioGRID) [PMID 26760575]; BST2 (BioGRID) [PMID 26760575]; BTBD2 (BioGRID) [PMID 26760575]; BTF3 (BioGRID) [PMID 33644029]; BTN3A1 (BioGRID) [PMID 26760575]; BTRC (BioGRID) [PMID 26760575, 36199071]; BUD23 (BioGRID) [PMID 26760575]; C12orf57 (BioGRID) [PMID 26760575]; C19orf25 (BioGRID) [PMID 26760575]; C19orf48P (BioGRID) [PMID 26760575]; C1QBP (IntAct) [PMID 26184334]; C1RL (BioGRID) [PMID 26760575]; C1orf159 (BioGRID) [PMID 26760575]; C2 (BioGRID) [PMID 26760575].
HNRNPH1 interacts with C2orf72 (BioGRID) [PMID 26760575]; C7orf50 (BioGRID) [PMID 26760575]; C9orf78 (BioGRID) [PMID 26344197]; CACNB3 (BioGRID) [PMID 26760575]; CACNG8 (BioGRID) [PMID 26760575]; CALD1 (BioGRID) [PMID 35831314]; CALML4 (BioGRID) [PMID 26760575]; CAMK1D (BioGRID) [PMID 26760575]; CAMTA1 (BioGRID) [PMID 26760575]; CAMTA2 (BioGRID) [PMID 26760575]; CAND1 (IntAct/BioGRID) [PMID 21145461]; CANX (BioGRID) [PMID 26760575]; CAP1 (BioGRID) [PMID 35831314]; CAPN12 (BioGRID) [PMID 26760575]; CAPZB (BioGRID) [PMID 35271311]; CARD10 (BioGRID) [PMID 26760575]; CARHSP1 (BioGRID) [PMID 26760575]; CARNS1 (BioGRID) [PMID 26760575]; CASP7 (BioGRID) [PMID 36611995]; CASP9 (BioGRID) [PMID 26760575]; CATSPER1 (IntAct/BioGRID) [PMID 32296183]; CAV2 (BioGRID) [PMID 26760575]; CAVIN1 (BioGRID) [PMID 22939629, 26760575]; CBX1 (IntAct/BioGRID) [PMID 20360068, 26760575]; CCAR2 (BioGRID) [PMID 32152128].
HNRNPH1 interacts with CCDC12 (BioGRID) [PMID 26760575]; CCDC120 (IntAct/BioGRID) [PMID 32296183]; CCDC180 (BioGRID) [PMID 26760575]; CCDC47 (BioGRID) [PMID 26760575]; CCDC61 (BioGRID) [PMID 26760575]; CCDC71 (BioGRID) [PMID 26760575]; CCDC8 (BioGRID) [PMID 24711643]; CCM2 (BioGRID) [PMID 26760575]; CCN1 (BioGRID) [PMID 26760575]; CCND1 (BioGRID) [PMID 26760575]; CCNF (BioGRID) [PMID 33729478, 36114006]; CCNK (IntAct/BioGRID) [PMID 32296183]; CCNT1 (BioGRID) [PMID 26760575]; CCT2 (BioGRID) [PMID 35831314]; CCT4 (BioGRID) [PMID 17643375]; CCT5 (BioGRID) [PMID 17643375]; CCT6A (BioGRID) [PMID 35831314]; CD247 (IntAct) [PMID 24502978]; CD27 (BioGRID) [PMID 26760575]; CD2AP (BioGRID) [PMID 26760575]; CD37 (BioGRID) [PMID 26760575]; CD4 (IntAct/BioGRID) [PMID 15047060]; CD59 (BioGRID) [PMID 26760575]; CD70 (BioGRID) [PMID 26760575]; CD81 (BioGRID) [PMID 23463506].
HNRNPH1 interacts with CD82 (BioGRID) [PMID 26760575]; CD9 (BioGRID) [PMID 26760575]; CD99L2 (BioGRID) [PMID 26760575]; CDC42 (BioGRID) [PMID 26760575]; CDC5L (IntAct/BioGRID) [PMID 20467437]; CDCA5 (BioGRID) [PMID 31010829]; CDHR5 (BioGRID) [PMID 26760575]; CDK11B (BioGRID) [PMID 26760575]; CDK7 (BioGRID) [PMID 36042349]; CDK9 (BioGRID) [PMID 17643375]; CDKL3 (BioGRID) [PMID 26760575]; CDKN2A (BioGRID) [PMID 26760575]; CELF1 (IntAct/BioGRID) [PMID 16946708, 26760575]; CEND1 (BioGRID) [PMID 26760575]; CEP135 (IntAct) [PMID 35709258]; CEP164 (BioGRID) [PMID 26760575]; CEP250 (BioGRID) [PMID 23443559, 26760575]; CEP72 (BioGRID) [PMID 26760575]; CEP76 (BioGRID) [PMID 23443559]; CERS2 (BioGRID) [PMID 26760575]; CFAP298 (BioGRID) [PMID 26344197]; CFD (BioGRID) [PMID 26760575]; CFDP1 (BioGRID) [PMID 26760575]; CFL1 (BioGRID) [PMID 35831314]; CFLAR (IntAct) [PMID 24502978].
HNRNPH1 interacts with CFTR (IntAct) [PMID 29924966, 31324722, 36012204]; CGNL1 (BioGRID) [PMID 26760575]; CGREF1 (BioGRID) [PMID 26760575]; CHD2 (BioGRID) [PMID 26760575]; CHD3 (BioGRID) [PMID 26760575, 28977666]; CHD4 (BioGRID) [PMID 28977666]; CHID1 (BioGRID) [PMID 26760575]; CHMP4B (BioGRID) [PMID 26760575]; CHMP4C (BioGRID) [PMID 31586073]; CHST11 (BioGRID) [PMID 26760575]; CHTF18 (BioGRID) [PMID 26760575]; CHTF8 (BioGRID) [PMID 26760575]; CIAO1 (BioGRID) [PMID 26760575]; CIC (BioGRID) [PMID 29844126]; CIDEB (BioGRID) [PMID 26760575]; CLCF1 (BioGRID) [PMID 26760575]; CLDN15 (BioGRID) [PMID 26760575]; CLIC1 (BioGRID) [PMID 26760575]; CLIP3 (BioGRID) [PMID 26760575]; CLK2 (BioGRID) [PMID 26760575]; CLN6 (BioGRID) [PMID 26760575]; CLNS1A (BioGRID) [PMID 35271311]; CMTR1 (BioGRID) [PMID 30320910]; CNOT1 (BioGRID) [PMID 35271311]; CNOT9 (BioGRID) [PMID 17643375].
HNRNPH1 interacts with COL25A1 (BioGRID) [PMID 26760575]; COLEC10 (HPRD) [PMID 16236267]; COLEC11 (BioGRID) [PMID 26760575]; COLGALT1 (BioGRID) [PMID 35271311]; COPRS (BioGRID) [PMID 33961781, 35271311]; COPS5 (IntAct/BioGRID) [PMID 21145461]; COPS6 (IntAct/BioGRID) [PMID 21145461]; COQ8B (BioGRID) [PMID 26760575]; COX11 (BioGRID) [PMID 26760575]; CPNE1 (BioGRID) [PMID 17643375]; CPNE3 (BioGRID) [PMID 26344197]; CPS1 (BioGRID) [PMID 26344197]; CRCP (BioGRID) [PMID 26760575]; CREBL2 (BioGRID) [PMID 26760575]; CRIM1 (BioGRID) [PMID 26760575]; CRMP1 (IntAct/BioGRID/HPRD) [PMID 16169070]; CRTAP (BioGRID) [PMID 26760575]; CRTC2 (BioGRID) [PMID 26760575]; CRY1 (BioGRID) [PMID 25756610]; CSNK1D (BioGRID) [PMID 26760575]; CSPG4 (BioGRID) [PMID 26760575]; CSRNP2 (BioGRID) [PMID 26760575]; CSRP1 (BioGRID) [PMID 26760575]; CTCF (BioGRID) [PMID 30459231]; CTDSP1 (BioGRID) [PMID 26760575].
HNRNPH1 interacts with CTSZ (BioGRID) [PMID 26760575]; CTTN (BioGRID) [PMID 26760575, 35831314]; CUL1 (IntAct/BioGRID) [PMID 21145461]; CUL2 (IntAct/BioGRID) [PMID 21145461]; CUL3 (IntAct/BioGRID) [PMID 21145461, 35563538, 35831314]; CUL4A (IntAct/BioGRID) [PMID 21145461]; CUL4B (IntAct/BioGRID) [PMID 21145461]; CUL5 (IntAct/BioGRID) [PMID 21145461, 35831314]; CUL7 (BioGRID) [PMID 24711643]; CXXC1 (BioGRID) [PMID 26760575]; CYB5B (BioGRID) [PMID 26760575]; CYCS (BioGRID) [PMID 26760575]; CYLD (BioGRID) [PMID 27591049]; CYTH1 (BioGRID) [PMID 26760575]; D2HGDH (BioGRID) [PMID 26760575]; DARS1 (BioGRID) [PMID 35831314]; DAZAP1 (BioGRID) [PMID 26760575]; DBI (BioGRID) [PMID 26760575]; DCAF4 (BioGRID) [PMID 37689310]; DCP1B (IntAct) [PMID 26184334]; DCUN1D1 (IntAct/BioGRID) [PMID 21145461]; DDA1 (BioGRID) [PMID 37689310]; DDAH2 (BioGRID) [PMID 26760575]; DDIT4 (BioGRID) [PMID 26760575]; DDOST (BioGRID) [PMID 26760575].
HNRNPH1 interacts with DDRGK1 (BioGRID) [PMID 32807901]; DDX1 (BioGRID) [PMID 35831314]; DDX17 (IntAct/BioGRID) [PMID 17643375, 26760575, 32296183, 35831314]; DDX3X (IntAct/BioGRID) [PMID 15047060, 26760575, 35831314]; DDX41 (IntAct) [PMID 25920683]; DDX42 (BioGRID) [PMID 26760575]; DDX43 (BioGRID) [PMID 26344197]; DDX5 (IntAct/BioGRID) [PMID 15047060, 17643375, 22365833, 26344197, 35271311, 35831314]; DDX51 (BioGRID) [PMID 26760575]; DDX54 (BioGRID) [PMID 26760575]; DDX6 (IntAct/BioGRID) [PMID 26184334, 26760575]; DERPC (BioGRID) [PMID 26760575]; DFFB (BioGRID) [PMID 26760575]; DGCR8 (BioGRID) [PMID 17765891]; DGKH (BioGRID) [PMID 26760575]; DHFR (BioGRID) [PMID 26760575]; DHRS2 (IntAct) [PMID 15047060]; DHRS7B (BioGRID) [PMID 26760575]; DHX15 (BioGRID) [PMID 35831314]; DHX30 (BioGRID) [PMID 35271311]; DHX33 (BioGRID) [PMID 26760575]; DHX36 (BioGRID) [PMID 35271311]; DHX9 (IntAct/BioGRID) [PMID 24502978, 35271311, 35831314]; DIPK1A (BioGRID) [PMID 26760575]; DLG4 (BioGRID) [PMID 26760575].
HNRNPH1 interacts with DLST (BioGRID) [PMID 26760575]; DMKN (BioGRID) [PMID 26760575]; DMPK (BioGRID) [PMID 26760575]; DMWD (BioGRID) [PMID 26760575]; DNAAF10 (BioGRID) [PMID 26760575]; DNAH17 (BioGRID) [PMID 26760575]; DNAJB1 (BioGRID) [PMID 26760575]; DNAJB6 (BioGRID) [PMID 26760575]; DNAJC7 (BioGRID) [PMID 26760575]; DNASE1L3 (IntAct) [PMID 24502978]; DNASE2 (BioGRID) [PMID 26760575]; DNHD1 (IntAct) [PMID 24502978]; DNMT3A (BioGRID) [PMID 26760575]; DPP4 (BioGRID) [PMID 34709727]; DPY30 (BioGRID) [PMID 35271311]; DPYSL2 (BioGRID) [PMID 35831314]; DTX2 (BioGRID) [PMID 26760575, 35198878]; DTX3 (BioGRID) [PMID 33403043]; DUSP4 (BioGRID) [PMID 26760575]; DUSP5P1 (BioGRID) [PMID 26760575]; DUSP9 (BioGRID) [PMID 26760575]; DUX4 (IntAct/BioGRID) [PMID 26816005]; DVL1 (BioGRID) [PMID 26760575]; DYNC1LI2 (BioGRID) [PMID 26760575]; DYNLL2 (BioGRID) [PMID 26760575].
HNRNPH1 interacts with DYRK1A (BioGRID) [PMID 26760575]; DZIP1 (BioGRID) [PMID 26760575]; DZIP1L (BioGRID) [PMID 26760575]; DZIP3 (IntAct/BioGRID) [PMID 32296183]; EBF1 (BioGRID) [PMID 26760575]; ECHDC1 (BioGRID) [PMID 26760575]; ECPAS (BioGRID) [PMID 26344197]; EDC3 (IntAct) [PMID 26184334]; EDC4 (IntAct/BioGRID) [PMID 26184334, 26760575]; EED (BioGRID) [PMID 24457600]; EEF1A1 (BioGRID) [PMID 35831314]; EEF1B2 (IntAct) [PMID 15047060]; EEF1G (IntAct) [PMID 24502978]; EEF2 (BioGRID) [PMID 22939629, 26760575]; EFNA5 (BioGRID) [PMID 26760575]; EFTUD2 (BioGRID) [PMID 28515276]; EGFL8 (BioGRID) [PMID 26760575]; EGFR (IntAct/BioGRID) [PMID 15657067, 18271526, 24189400]; EGLN2 (BioGRID) [PMID 26760575]; EHBP1L1 (BioGRID) [PMID 26760575]; EIF3A (BioGRID) [PMID 35271311]; EIF3B (IntAct) [PMID 15047060]; EIF3C (IntAct) [PMID 15047060]; EIF3D (IntAct) [PMID 15047060]; EIF3E (IntAct) [PMID 15047060].
HNRNPH1 interacts with EIF3I (IntAct) [PMID 15047060]; EIF3J (BioGRID) [PMID 26760575]; EIF3K (IntAct) [PMID 15047060]; EIF3M (IntAct) [PMID 15047060]; EIF4A1 (BioGRID) [PMID 26760575]; EIF4A2 (IntAct) [PMID 15047060]; EIF4A3 (IntAct/BioGRID) [PMID 23084401]; EIF4B (BioGRID) [PMID 26760575]; EIF4E (BioGRID) [PMID 35831314]; EIF4H (BioGRID) [PMID 26760575]; EIF5A (IntAct) [PMID 24502978]; ELAC2 (BioGRID) [PMID 26344197]; ELAVL1 (BioGRID) [PMID 19322201, 35271311]; ELFN1 (BioGRID) [PMID 26760575]; ELFN2 (BioGRID) [PMID 26760575]; ELK1 (BioGRID) [PMID 26760575]; ELL (BioGRID) [PMID 26760575]; ELOC (BioGRID) [PMID 26760575]; EMC4 (BioGRID) [PMID 27342126]; EMC7 (BioGRID) [PMID 26760575]; EMD (BioGRID) [PMID 26760575]; EML2 (BioGRID) [PMID 26760575]; EMP1 (BioGRID) [PMID 26760575]; ENAH (BioGRID) [PMID 26760575]; ENKD1 (IntAct/BioGRID) [PMID 32296183].
HNRNPH1 interacts with ENO1 (IntAct) [PMID 15047060]; ENSA (BioGRID) [PMID 26760575]; ENTR1 (BioGRID) [PMID 26760575]; EOLA2-DT (BioGRID) [PMID 26760575]; EPB41L4A (BioGRID) [PMID 26760575]; EPC1 (BioGRID) [PMID 35271311]; EPHB2 (BioGRID) [PMID 26760575]; EPRS1 (BioGRID) [PMID 35831314]; ERBB3 (BioGRID) [PMID 24189400]; ERCC2 (BioGRID) [PMID 26760575]; ERF (BioGRID) [PMID 26760575]; ERG (BioGRID) [PMID 24591637]; ERGIC1 (BioGRID) [PMID 26760575]; ERH (BioGRID) [PMID 26760575]; ERMP1 (BioGRID) [PMID 26760575]; ERO1A (BioGRID) [PMID 35831314]; ERP29 (BioGRID) [PMID 26760575]; ESRRA (BioGRID) [PMID 26760575]; ESRRB (BioGRID) [PMID 24189400]; ETHE1 (BioGRID) [PMID 26760575]; ETS2 (BioGRID) [PMID 26760575]; EWSR1 (IntAct/BioGRID) [PMID 24502978, 29884807, 35831314]; EXOC4 (BioGRID) [PMID 26760575]; EZR (BioGRID) [PMID 26760575]; FAF1 (BioGRID) [PMID 28443643].
HNRNPH1 interacts with FAM120A (BioGRID) [PMID 35271311]; FAM120C (BioGRID) [PMID 35271311]; FAM131A (BioGRID) [PMID 26760575]; FAM156A (BioGRID) [PMID 26760575]; FAM156B (BioGRID) [PMID 26760575]; FAM168A (BioGRID) [PMID 26760575]; FAM168B (BioGRID) [PMID 26760575]; FAM219A (BioGRID) [PMID 26760575]; FAM98A (BioGRID) [PMID 26760575]; FANCD2 (BioGRID) [PMID 31180492]; FARSB (IntAct) [PMID 15047060]; FAXDC2 (BioGRID) [PMID 26760575]; FBP1 (BioGRID) [PMID 32041737]; FBXL19 (BioGRID) [PMID 26760575]; FBXO43 (BioGRID) [PMID 34645483]; FBXO46 (BioGRID) [PMID 26760575]; FBXO6 (BioGRID) [PMID 22268729]; FBXO7 (BioGRID) [PMID 27503909]; FBXW11 (BioGRID) [PMID 25900982]; FBXW2 (BioGRID) [PMID 26760575]; FBXW7 (BioGRID) [PMID 33086033]; FDPS (BioGRID) [PMID 26760575]; FDPSP2 (BioGRID) [PMID 26760575]; FGF2 (BioGRID) [PMID 26760575]; FKBP10 (BioGRID) [PMID 26760575].
HNRNPH1 interacts with FKBP3 (BioGRID) [PMID 26760575]; FKBP4 (BioGRID) [PMID 35831314]; FKBP5 (BioGRID) [PMID 26760575]; FLNA (BioGRID) [PMID 35831314]; FLNB (BioGRID) [PMID 35831314]; FLOT2 (BioGRID) [PMID 26760575]; FMC1 (BioGRID) [PMID 26760575]; FMC1-LUC7L2 (BioGRID) [PMID 26760575]; FN1 (BioGRID) [PMID 19738201]; FNDC3A (BioGRID) [PMID 32963011]; FOLR1 (BioGRID) [PMID 34185411]; FOSL2 (BioGRID) [PMID 26760575]; FOXK2 (BioGRID) [PMID 26760575]; FOXO1 (BioGRID) [PMID 36964488]; FOXO3 (BioGRID) [PMID 26760575]; FOXRED1 (BioGRID) [PMID 26760575]; FRMD5 (BioGRID) [PMID 26760575]; FSTL3 (BioGRID) [PMID 26760575]; FTX (BioGRID) [PMID 26760575]; FUBP3 (BioGRID) [PMID 26760575]; FUS (IntAct/BioGRID) [PMID 25192599, 26760575, 27460707, 29884807, 35831314]; FXR1 (BioGRID) [PMID 26760575]; FZR1 (BioGRID) [PMID 26760575]; G3BP2 (BioGRID) [PMID 26760575]; GABARAP (IntAct) [PMID 20562859].
HNRNPH1 interacts with GABARAPL1 (IntAct/BioGRID) [PMID 20562859, 26760575]; GABARAPL2 (IntAct) [PMID 20562859]; GABBR1 (BioGRID) [PMID 26760575]; GABPB2 (BioGRID) [PMID 26760575]; GAN (BioGRID) [PMID 26460568]; GANAB (BioGRID) [PMID 26760575]; GAPDH (IntAct) [PMID 15047060]; GARS1 (BioGRID) [PMID 35831314]; GART (BioGRID) [PMID 35831314]; GATA4 (BioGRID) [PMID 35182466]; GATAD2B (BioGRID) [PMID 26760575]; GATD3 (BioGRID) [PMID 26760575]; GBA1LP (BioGRID) [PMID 26760575]; GCLC (BioGRID) [PMID 26760575]; GCNT2 (BioGRID) [PMID 26760575]; GEMIN5 (BioGRID) [PMID 35271311]; GFUS (BioGRID) [PMID 26344197]; GID8 (BioGRID) [PMID 35271311]; GIPC1 (BioGRID) [PMID 26760575]; GJB1 (BioGRID) [PMID 30737405]; GLDC (BioGRID) [PMID 34244482]; GLRX3 (BioGRID) [PMID 35271311]; GLUL (BioGRID) [PMID 26760575, 35271311]; GLYR1 (BioGRID) [PMID 26760575]; GMEB1 (BioGRID) [PMID 26760575].
HNRNPH1 interacts with GMPPA (BioGRID) [PMID 26760575]; GNAI2 (IntAct/BioGRID) [PMID 15047060, 26760575]; GNAS-AS1 (BioGRID) [PMID 26760575]; GNB1 (BioGRID) [PMID 26760575]; GNB1L (BioGRID) [PMID 26760575]; GNB3 (BioGRID) [PMID 26760575]; GNG12-AS1 (BioGRID) [PMID 26760575]; GNG3 (BioGRID) [PMID 26760575]; GNL1 (BioGRID) [PMID 26760575]; GNPNAT1 (BioGRID) [PMID 26760575]; GORASP1 (BioGRID) [PMID 26760575]; GPANK1 (IntAct/BioGRID) [PMID 32296183]; GPN1 (BioGRID) [PMID 17643375]; GPR162 (BioGRID) [PMID 26760575]; GPS2 (IntAct/BioGRID) [PMID 32296183]; GPT2 (BioGRID) [PMID 26760575]; GRB2 (IntAct/BioGRID) [PMID 12577067, 26760575]; GRIN2D (BioGRID) [PMID 26760575]; GRIPAP1 (BioGRID) [PMID 26760575]; GSDMB (BioGRID) [PMID 26760575]; GSTCD (BioGRID) [PMID 26760575]; GTF2A1 (BioGRID) [PMID 26760575]; GTF2I (BioGRID) [PMID 22939629]; GTPBP4 (BioGRID) [PMID 26760575]; H1-0 (BioGRID) [PMID 26760575].
HNRNPH1 interacts with H1-10-AS1 (BioGRID) [PMID 26760575]; H2AZ2 (IntAct) [PMID 24502978]; H2BC10 (IntAct) [PMID 15047060]; H2BC4 (IntAct) [PMID 15047060]; H2BC6 (IntAct) [PMID 15047060]; H2BC7 (IntAct) [PMID 15047060]; H2BC8 (IntAct) [PMID 15047060]; H3C13 (BioGRID) [PMID 29104064]; H3C14 (BioGRID) [PMID 29104064]; H3C15 (BioGRID) [PMID 29104064]; H4C1 (IntAct/BioGRID) [PMID 24502978, 30804502]; H4C11 (IntAct/BioGRID) [PMID 24502978, 30804502]; H4C12 (IntAct/BioGRID) [PMID 24502978, 30804502]; H4C13 (IntAct/BioGRID) [PMID 24502978, 30804502]; H4C14 (IntAct/BioGRID) [PMID 24502978, 30804502]; H4C15 (IntAct/BioGRID) [PMID 24502978, 30804502]; H4C16 (IntAct/BioGRID) [PMID 24502978, 30804502]; H4C2 (IntAct/BioGRID) [PMID 24502978, 30804502]; H4C3 (IntAct/BioGRID) [PMID 24502978, 30804502]; H4C4 (IntAct/BioGRID) [PMID 24502978, 30804502]; H4C5 (IntAct/BioGRID) [PMID 24502978, 30804502]; H4C6 (IntAct/BioGRID) [PMID 24502978, 30804502]; H4C8 (IntAct/BioGRID) [PMID 24502978, 30804502]; H4C9 (IntAct/BioGRID) [PMID 24502978, 30804502]; HACD2 (BioGRID) [PMID 26760575].
HNRNPH1 interacts with HADHA (BioGRID) [PMID 22939629]; HAPSTR1 (BioGRID) [PMID 26760575]; HARS1 (BioGRID) [PMID 35831314]; HCFC1 (BioGRID) [PMID 35831314]; HCG18 (BioGRID) [PMID 26760575]; HCG27 (BioGRID) [PMID 26760575]; HDAC11 (BioGRID) [PMID 26760575]; HDAC6 (BioGRID) [PMID 35676659]; HDAC8 (BioGRID) [PMID 26760575]; HDGF (BioGRID) [PMID 26760575]; HEMK1 (BioGRID) [PMID 26760575]; HERC2 (BioGRID) [PMID 29511261]; HES6 (BioGRID) [PMID 26760575]; HES7 (BioGRID) [PMID 26760575]; HEXIM1 (BioGRID) [PMID 26760575, 29845934]; HEY1 (BioGRID) [PMID 27129302]; HIBCH (BioGRID) [PMID 26344197]; HIF1AN (BioGRID) [PMID 26760575]; HILPDA (BioGRID) [PMID 26760575]; HIPK2 (BioGRID) [PMID 26760575]; HIPK3 (BioGRID) [PMID 16000324]; HKDC1 (BioGRID) [PMID 26760575]; HMG20A (BioGRID) [PMID 35271311]; HMGCS1 (BioGRID) [PMID 26760575]; HNRNPA0 (BioGRID) [PMID 22939629, 26760575, 35271311].
HNRNPH1 interacts with HNRNPA1 (IntAct/BioGRID) [PMID 15047060, 17643375, 22446626, 22939629, 25324306, 26344197 and 4 more]; HNRNPA1L2 (BioGRID) [PMID 26344197]; HNRNPA1P10 (BioGRID) [PMID 26760575]; HNRNPA2B1 (IntAct/BioGRID) [PMID 15047060, 17643375, 22939629, 26344197, 26760575, 35271311]; HNRNPA3 (IntAct/BioGRID) [PMID 22939629, 24502978, 26344197, 26760575, 35271311]; HNRNPAB (BioGRID) [PMID 26344197, 26760575]; HNRNPC (BioGRID) [PMID 26760575, 35271311]; HNRNPCL2 (IntAct) [PMID 24502978]; HNRNPD (IntAct/BioGRID) [PMID 15047060, 17643375, 26318153, 26760575, 35271311]; HNRNPDL (BioGRID) [PMID 22939629, 26760575, 35271311, 35831314]; HNRNPF (IntAct/BioGRID/HPRD) [PMID 9858532, 11003644, 22939629, 32296183, 34582376, 35271311 and 1 more]; HNRNPH2 (BioGRID) [PMID 17643375, 22939629, 26344197, 35271311]; HNRNPH3 (IntAct/BioGRID) [PMID 22365833, 22939629, 26760575, 35271311]; HNRNPK (BioGRID) [PMID 17643375, 26760575, 35271311]; HNRNPL (BioGRID) [PMID 22939629, 26344197, 26760575]; HNRNPM (IntAct/BioGRID) [PMID 17643375, 32296183, 35271311, 35831314]; HNRNPR (BioGRID) [PMID 22939629, 35271311, 35831314]; HNRNPU (IntAct/BioGRID) [PMID 17643375, 24502978, 26760575, 35271311, 35831314]; HNRNPUL1 (BioGRID) [PMID 22939629, 35271311, 35831314]; HNRNPUL2 (BioGRID) [PMID 26760575, 35271311]; HNRNPUL2-BSCL2 (BioGRID) [PMID 26760575]; HOMER3 (BioGRID) [PMID 26760575]; HOOK1 (BioGRID) [PMID 28718761]; HOOK3 (BioGRID) [PMID 28718761]; HOTAIRM1 (BioGRID) [PMID 26760575].
HNRNPH1 interacts with HOXA10 (BioGRID) [PMID 26760575]; HOXB-AS3 (BioGRID) [PMID 26760575]; HOXB6 (BioGRID) [PMID 26760575]; HOXC4 (BioGRID) [PMID 26760575]; HOXC5 (BioGRID) [PMID 26760575]; HOXC6 (BioGRID) [PMID 26760575]; HOXC9 (BioGRID) [PMID 26760575]; HSD11B2 (BioGRID) [PMID 26760575]; HSF1 (BioGRID) [PMID 36339263]; HSF4 (BioGRID) [PMID 26760575]; HSP90AA1 (IntAct) [PMID 15047060]; HSP90AB1 (IntAct) [PMID 15047060]; HSP90B1 (BioGRID) [PMID 26760575]; HSPA5 (BioGRID) [PMID 24189400, 26760575, 35831314, 36042349]; HSPA6 (BioGRID) [PMID 35831314]; HSPA8 (IntAct) [PMID 15047060]; HSPB1 (BioGRID) [PMID 26344197, 35831314]; HSPD1 (IntAct/BioGRID) [PMID 15047060, 17643375, 35831314]; HTRA2 (IntAct/BioGRID) [PMID 31617661, 35271311]; HUWE1 (BioGRID) [PMID 25147182]; HYI (BioGRID) [PMID 26760575]; IARS1 (BioGRID) [PMID 35831314]; IARS2 (BioGRID) [PMID 26344197]; IBA57 (BioGRID) [PMID 26760575]; ICAM1 (BioGRID) [PMID 23463506].
HNRNPH1 interacts with ICAM5 (BioGRID) [PMID 26760575]; IER2 (BioGRID) [PMID 26760575]; IER3 (BioGRID) [PMID 26760575]; IFFO2 (BioGRID) [PMID 26760575]; IFI16 (BioGRID) [PMID 31665637]; IGF2BP2 (BioGRID) [PMID 35271311]; IGF2BP3 (BioGRID) [PMID 26760575, 35271311]; IGSF8 (BioGRID) [PMID 23463506]; IKBIP (BioGRID) [PMID 22939629]; IKBKE (IntAct) [PMID 14743216]; IL4I1 (BioGRID) [PMID 26760575]; ILF2 (BioGRID) [PMID 22939629, 35271311, 35831314]; ILF3 (BioGRID) [PMID 35271311, 35831314]; ILRUN (BioGRID) [PMID 26760575]; IMMP2L (BioGRID) [PMID 26760575]; IMPA2 (BioGRID) [PMID 26760575]; INAVA (BioGRID) [PMID 26760575]; INHBB (BioGRID) [PMID 26760575]; INPP5B (BioGRID) [PMID 26760575]; INPP5E (BioGRID) [PMID 26760575]; INPPL1 (BioGRID) [PMID 26760575]; INSIG1 (BioGRID) [PMID 32322062]; IPO11 (BioGRID) [PMID 22863883]; IPO7 (BioGRID) [PMID 26760575]; IQANK1 (IntAct) [PMID 24502978].
HNRNPH1 interacts with IRF3 (BioGRID) [PMID 26760575]; IRS2 (BioGRID) [PMID 26760575]; ITFG1 (BioGRID) [PMID 25437307]; ITGA4 (BioGRID) [PMID 22623428]; ITGB1BP1 (BioGRID) [PMID 26760575]; ITGBL1 (BioGRID) [PMID 26760575]; JOSD1 (BioGRID) [PMID 26760575]; JPH2 (BioGRID) [PMID 26760575]; JPT2 (BioGRID) [PMID 26760575]; JUN (IntAct) [PMID 25609649]; KAT6A (BioGRID) [PMID 36180891]; KATNIP (IntAct) [PMID 26714646]; KAZALD1 (BioGRID) [PMID 26760575]; KCNN4 (BioGRID) [PMID 26760575]; KCTD7 (BioGRID) [PMID 26760575]; KCTD9 (BioGRID) [PMID 26760575, 36055981]; KDM4A (BioGRID) [PMID 26760575]; KDM4A-AS1 (BioGRID) [PMID 26760575]; KHDRBS2 (BioGRID) [PMID 17643375]; KHSRP (BioGRID) [PMID 11003644, 17643375, 35831314]; KIF1C (BioGRID) [PMID 26760575]; KIF7 (BioGRID) [PMID 26760575]; KIF9 (BioGRID) [PMID 26760575]; KIRREL1 (BioGRID) [PMID 26760575]; KIRREL3 (BioGRID) [PMID 26760575].
HNRNPH1 interacts with KLF13 (BioGRID) [PMID 26760575]; KLF16 (BioGRID) [PMID 26760575]; KLF5 (BioGRID) [PMID 26760575]; KLF7 (BioGRID) [PMID 26760575]; KLF9 (BioGRID) [PMID 26760575]; KLHDC3 (BioGRID) [PMID 26760575]; KLHDC4 (BioGRID) [PMID 26760575]; KPNA2 (BioGRID) [PMID 17643375]; KPNB1 (IntAct/BioGRID) [PMID 15047060, 26760575]; KRI1 (BioGRID) [PMID 26760575]; KRTAP13-2 (IntAct/BioGRID) [PMID 32296183]; L1TD1 (IntAct) [PMID 25702638]; LAMP1 (BioGRID) [PMID 26760575]; LAMTOR1 (BioGRID) [PMID 26760575]; LAMTOR4 (BioGRID) [PMID 26760575]; LAMTOR5 (BioGRID) [PMID 26760575]; LAPTM4A (BioGRID) [PMID 26760575]; LARP1 (BioGRID) [PMID 26760575]; LARP4 (BioGRID) [PMID 26760575]; LARP7 (BioGRID) [PMID 29845934]; LARS1 (BioGRID) [PMID 35831314]; LAS1L (BioGRID) [PMID 26760575]; LBH (BioGRID) [PMID 26760575]; LCK (IntAct) [PMID 15047060]; LDHB (BioGRID) [PMID 26760575].
HNRNPH1 interacts with LIG1 (BioGRID) [PMID 26760575]; LIN28A (IntAct) [PMID 34816099]; LINC00602 (BioGRID) [PMID 26760575]; LINC01600 (BioGRID) [PMID 26760575]; LINC02693 (BioGRID) [PMID 26760575]; LIX1L (BioGRID) [PMID 26760575]; LMAN2 (BioGRID) [PMID 26760575]; LMNA (BioGRID) [PMID 25948554, 26760575]; LMNB1 (BioGRID) [PMID 26760575]; LMNB2 (BioGRID) [PMID 26760575]; LMO1 (IntAct/BioGRID) [PMID 32296183]; LMO3 (IntAct/BioGRID) [PMID 32296183]; LMO4 (BioGRID) [PMID 26760575]; LMTK3 (BioGRID) [PMID 26760575]; LNX1 (IntAct/BioGRID) [PMID 32296183]; LONP1 (BioGRID) [PMID 35271311]; LONP2 (BioGRID) [PMID 26760575]; LOXL2 (BioGRID) [PMID 31409639]; LPCAT1 (BioGRID) [PMID 26760575]; LRP11 (BioGRID) [PMID 26760575]; LRP5L (BioGRID) [PMID 26760575]; LRPPRC (IntAct) [PMID 15047060, 24502978]; LRRC51 (BioGRID) [PMID 26760575]; LRRC56 (BioGRID) [PMID 26760575]; LRRTM4 (BioGRID) [PMID 26760575].
HNRNPH1 interacts with LRTOMT (BioGRID) [PMID 26760575]; LSM12 (IntAct) [PMID 26184334]; LSM14A (BioGRID) [PMID 22939629]; LSM14B (IntAct/BioGRID) [PMID 26184334, 26760575]; LTBR (BioGRID) [PMID 26760575]; LUC7L (BioGRID) [PMID 26760575]; LUC7L2 (BioGRID) [PMID 26760575]; LUZP6 (BioGRID) [PMID 26760575]; MACROD1 (BioGRID) [PMID 26760575]; MACROH2A1 (IntAct) [PMID 24502978]; MAD1L1 (BioGRID) [PMID 26760575]; MAFK (BioGRID) [PMID 26760575]; MAGEA3 (BioGRID) [PMID 31267705]; MAGED1 (IntAct/BioGRID) [PMID 32296183]; MAGED2 (BioGRID) [PMID 26760575]; MAGOH (IntAct/BioGRID) [PMID 23084401]; MALAT1 (BioGRID) [PMID 26760575, 28973437]; MAN1A2 (BioGRID) [PMID 26760575]; MAP1B (IntAct) [PMID 26184334]; MAP1LC3A (IntAct/BioGRID) [PMID 20562859, 22963397]; MAP1LC3B (IntAct) [PMID 20562859]; MAP2K7 (BioGRID) [PMID 26760575]; MAP3K3 (IntAct) [PMID 14743216]; MAP4K1 (BioGRID) [PMID 26760575]; MAP4K4 (BioGRID) [PMID 26760575].
HNRNPH1 interacts with MAPKBP1 (BioGRID) [PMID 26760575]; MAPT (IntAct/BioGRID) [PMID 26269332, 26760575, 35063084]; MAT2A (BioGRID) [PMID 35831314]; MATR3 (IntAct/BioGRID) [PMID 26496610, 29511296, 29884807]; MAU2 (BioGRID) [PMID 31010829]; MAX (BioGRID) [PMID 26760575]; MBD2 (BioGRID) [PMID 26760575]; MBD3 (BioGRID) [PMID 26760575]; MBD5 (BioGRID) [PMID 36180891]; MBD6 (BioGRID) [PMID 36180891]; MBNL1 (IntAct/BioGRID) [PMID 16946708, 21900255]; MCM2 (BioGRID) [PMID 25963833]; MCRIP2 (IntAct) [PMID 26184334]; MECOM (BioGRID) [PMID 26760575, 30462309]; MED1 (BioGRID) [PMID 26760575]; MED10 (BioGRID) [PMID 26760575]; MED16 (BioGRID) [PMID 26760575]; MED22 (BioGRID) [PMID 26760575]; MED4 (BioGRID) [PMID 26760575]; MEGF8 (BioGRID) [PMID 26760575]; MEIS2 (BioGRID) [PMID 26760575]; MELTF (BioGRID) [PMID 26760575]; MEMO1 (BioGRID) [PMID 26760575]; MEPCE (BioGRID) [PMID 17643375, 26760575, 29845934]; METRN (BioGRID) [PMID 26760575].
HNRNPH1 interacts with METTL14 (IntAct/BioGRID) [PMID 29507755]; METTL3 (IntAct/BioGRID) [PMID 29507755]; METTL6 (BioGRID) [PMID 26760575]; MIB2 (BioGRID) [PMID 26760575]; MICALL2 (BioGRID) [PMID 36307841]; MICOS10-NBL1 (BioGRID) [PMID 26760575]; MIR1-1 (BioGRID) [PMID 28431233]; MIR1-2 (BioGRID) [PMID 28431233]; MIR106A (BioGRID) [PMID 28431233]; MIR106B (BioGRID) [PMID 28431233]; MIR107 (BioGRID) [PMID 28431233]; MIR10B (BioGRID) [PMID 28431233]; MIR122 (BioGRID) [PMID 28431233]; MIR128-1 (BioGRID) [PMID 28431233]; MIR128-2 (BioGRID) [PMID 28431233]; MIR138-1 (BioGRID) [PMID 28431233]; MIR138-2 (BioGRID) [PMID 28431233]; MIR140 (BioGRID) [PMID 28431233]; MIR141 (BioGRID) [PMID 28431233]; MIR143 (BioGRID) [PMID 28431233]; MIR145 (BioGRID) [PMID 28431233]; MIR155 (BioGRID) [PMID 28431233]; MIR15A (BioGRID) [PMID 28431233]; MIR15B (BioGRID) [PMID 28431233]; MIR16-1 (BioGRID) [PMID 28431233].
HNRNPH1 interacts with MIR16-2 (BioGRID) [PMID 28431233]; MIR17 (BioGRID) [PMID 28431233]; MIR17HG (BioGRID) [PMID 26760575]; MIR18A (BioGRID) [PMID 28431233]; MIR18B (BioGRID) [PMID 28431233]; MIR1915HG (BioGRID) [PMID 26760575]; MIR199A1 (BioGRID) [PMID 28431233]; MIR199A2 (BioGRID) [PMID 28431233]; MIR19A (BioGRID) [PMID 28431233]; MIR19B1 (BioGRID) [PMID 28431233]; MIR19B2 (BioGRID) [PMID 28431233]; MIR200A (BioGRID) [PMID 28431233]; MIR200B (BioGRID) [PMID 28431233]; MIR200C (BioGRID) [PMID 28431233]; MIR205 (BioGRID) [PMID 28431233]; MIR206 (BioGRID) [PMID 28431233]; MIR20A (BioGRID) [PMID 28431233]; MIR20B (BioGRID) [PMID 28431233]; MIR21 (BioGRID) [PMID 28431233]; MIR214 (BioGRID) [PMID 28431233]; MIR221 (BioGRID) [PMID 28431233]; MIR222 (BioGRID) [PMID 28431233]; MIR22HG (BioGRID) [PMID 26760575]; MIR25 (BioGRID) [PMID 28431233]; MIR29A (BioGRID) [PMID 28431233].
HNRNPH1 interacts with MIR29B1 (BioGRID) [PMID 28431233]; MIR29B2 (BioGRID) [PMID 28431233]; MIR29C (BioGRID) [PMID 28431233]; MIR31 (BioGRID) [PMID 28431233]; MIR34A (BioGRID) [PMID 28431233]; MIR34B (BioGRID) [PMID 28431233]; MIR34C (BioGRID) [PMID 28431233]; MIR363 (BioGRID) [PMID 28431233]; MIR3652 (BioGRID) [PMID 26760575]; MIR3667HG (BioGRID) [PMID 26760575]; MIR429 (BioGRID) [PMID 28431233]; MIR451A (BioGRID) [PMID 28431233]; MIR612 (BioGRID) [PMID 26760575]; MIR7-2 (BioGRID) [PMID 28431233]; MIR7-3 (BioGRID) [PMID 28431233]; MIR9-1 (BioGRID) [PMID 28431233]; MIR9-2 (BioGRID) [PMID 28431233]; MIR9-3 (BioGRID) [PMID 28431233]; MIR92A1 (BioGRID) [PMID 28431233]; MIR92A2 (BioGRID) [PMID 28431233]; MIR93 (BioGRID) [PMID 28431233]; MIR98 (BioGRID) [PMID 28431233]; MIRLET7A1 (BioGRID) [PMID 28431233]; MIRLET7A2 (BioGRID) [PMID 28431233]; MIRLET7A3 (BioGRID) [PMID 28431233].
HNRNPH1 interacts with MIRLET7B (BioGRID) [PMID 28431233]; MIRLET7BHG (BioGRID) [PMID 26760575]; MIRLET7C (BioGRID) [PMID 28431233]; MIRLET7D (BioGRID) [PMID 28431233]; MIRLET7E (BioGRID) [PMID 28431233]; MIRLET7F1 (BioGRID) [PMID 28431233]; MIRLET7F2 (BioGRID) [PMID 28431233]; MIRLET7G (BioGRID) [PMID 28431233]; MIRLET7I (BioGRID) [PMID 28431233]; MISP (BioGRID) [PMID 26760575]; MLLT6 (BioGRID) [PMID 26760575]; MLXIPL (BioGRID) [PMID 26760575]; MME (IntAct) [PMID 15047060]; MNT (BioGRID) [PMID 26760575]; MORF4L1 (BioGRID) [PMID 26760575]; MRPL22 (BioGRID) [PMID 26760575]; MRPL53 (IntAct/BioGRID) [PMID 32296183, 35271311]; MRPS25 (BioGRID) [PMID 26760575]; MRPS7 (BioGRID) [PMID 35271311]; MRPS9 (BioGRID) [PMID 35271311]; MRTO4 (BioGRID) [PMID 26760575]; MSH2 (BioGRID) [PMID 26760575]; MSI2 (IntAct/BioGRID) [PMID 26760575, 32296183, 35271311]; MSN (BioGRID) [PMID 35831314]; MTARC2 (BioGRID) [PMID 26760575].